Organism: Sus scrofa
Source: Gene Ontology annotations
Aspect: biological process
Further genes annotated only to more specific terms: 837
Evidence codes: IEA electronic annotation

Genes annotated directly (2):
- INHA (inhibin subunit alpha): involved in, IEA
- PTEN (phosphatase and tensin homolog): involved in, IEA

GO term: negative regulation of cell communication
Any process that decreases the frequency, rate or extent of cell communication. Cell communication is the process that mediates interactions between a cell and its surroundings. Encompasses interactions such as signaling or attachment between one cell and another cell, between a cell and an extracellular matrix, or between a cell and any other aspect of its environment.
Identifier: GO:0010648
Parent terms: is a regulation of cell communication; is a negative regulation of cellular process
Regulates: negatively regulates cell communication
Child terms with annotated genes: negative regulation of signal transduction (806); negative regulation of hormone secretion (27); negative regulation of synaptic transmission (9); negative regulation of transmission of nerve impulse (2); negative regulation of Wnt protein secretion (1)
